Set: GOBP_POSITIVE_REGULATION_OF_ESTABLISHMENT_OF_PROTEIN_LOCALIZATION
Species: Mus musculus
Database: MSigDB 2026.2.Mm, GO biological process
Description: positive regulation of establishment of protein localization
Exact source: GO:1904951

Members (347):
Ang2 Slc25a12 P2rx7 C2cd5 Ptp4a3 Zc3h12a Grin2a Il13 Tmed10 Tunar Efcab7 Tardbp Ccl2 Cep131 Hcfc1 Cdk5 Aldoa Fga Tgfb3 Gpr39 Cck Gas6 Prpf4b Pck2 Itgam
Fam170a Ppard Tsg101 Vsnl1 Bad Commd1 Myo1c Mief1 Pofut4 Mdm2 Hras Oga Bag3 Cep290 Prkaca Capn10 Osbp Ang Efna5 Rph3al Cacnb3 Fgg Ep300 Ctdspl2 Hsp90ab1
Apoe Gli3 Ptger4 Igf1 Hsp90aa1 Hdac3 Mrgpre Wipf1 Ifng Lrrc8a Ran Nr1h2 Tcaf1 Bsg Oaz2 Ins2 Stxbp5l Kif20b Pgrmc1 Camk1 Ang4 Arpc2 Trh Ice1 Abcc8
Prkcd Kcnb1 Apbb3 Mavs Pard6a Zdhhc2 Xpo4 Bcap31 Prr5l Nutf2 Cib1 Mllt6 Ucn3 Emd Cep295 Gper1 Neurod1 Sytl4 Cacna2d1 Fto Atp2c1 Lrp2 Ins1 Prnp Hyal2
Ptpn5 Gja1 Pcm1 Mapk14 Myrip Cdc42 Kif3a Prkcq Smo Tek Cacna1e Sec24a Tmem97 Glul Kif5b Or51e2 Ang6 Adora2a Pak1 Wls Camk2n1 Sirt6 Nnat Gipr Cemip
Ptpn22 Vps28 Ubr5 Vegfc Golph3l Itgb1bp1 1700009N14Rik Lep Shh Cdh1 Doc2b Tlr4 Edem2 Jup Cacna1d Erbb2 Akt2 Cnst Chrm1 Ipo5 Glud1 Cln3 Dmap1 Prkce Pfkfb1
Psen1 Cep120 Tnf Dynll1 Ect2 Glrx Slc30a8 Gcg Bglap2 Dnm1l Mmp13 Siglech Gpld1 Hpca Agt Coro2b Cep135 Trpm5 Frmd4a Il6 Acsl4 Brca1 Mtcl1 Nr0b2 Gip
Hnrnpm Cd2ap Actr3 Mlxipl Ang5 Nlgn2 Pcnt Sox4 Isl1 Abcg1 Uaca Gprc6a Ttn Blk Baiap3 Ppid C2cd2l Ptpn23 Kcnn4 Ghrl Trem2 Egfr Flna Slc2a2 Ankrd1
Golph3 Ank3 Pdx1 Tm7sf3 Prkn Zfp384 Mcu Glp1r Myo18a Chp1 Crh Gnas Ier3ip1 Prkd1 Tpr Nkx6-1 Nr1h4 Cartpt A1cf Rapgef3 Abat Cask Rxra Lrp1 Hnf1a
Sirt3 Stom Hcls1 Pfkm Rbp4 Pparg Tgfb2 Pofut3 Ffar1 Trim28 Tmem132a Zpr1 Myom1 Pdzk1 Acsl3 C1qtnf12 App Cdk1 Arrb1 Myh10 Mapk1 Hcar2 Ergic3 Mpc2 Sirt1
Hif1a Pik3r2 Irs2 Camk4 Sybu Anp32b Rasl2-9 Oaz3 Pfkfb2 Oxct1 Asph Adcy8 Tlr2 Rac1 Prkcz Arf6 Ptgs2 Cd38 Tgfb1 Trpa1 Nmu Apbb1 Cct6a Rab34 F2rl1
Gpr68 Sfn Fgb Stx4a Cacng4 Serp1 Mief2 Cdk5r1 Trpm2 Camp Ripor1 Vps35 Plk3 Ppm1a Tent2 Rab29 Fyn B3gat3 Oaz1 Arf1 Rack1 Zfand1 Akt1 Exph5 Ppia
Arhgef5 Jak2 Vamp8 Pik3r1 Pcsk1 Myh9 Zic1 Src Tcp1 Cpap Trpm4 Adam9 Pla2g6 Ncoa6 Vamp2 Gck Atg7 Ppp3cb Tnfrsf1a Rapgef4 Atp13a2 Pdcd10 Rbm22 Chp2 Tcf7l2
Nadk Dctn1 Psmd9 Aacs C1qtnf3 Il1a Gsk3b Lepr Akap5 Cacna1c Unc13b Tenm1 Rufy3 Rfx6 Xbp1 Gpr27 Casr Ywhae Tmem181a Edem1 Wrap53 Tomt
